Relations of Homo sapiens BCL11B in curated interaction databases, through Pathway Commons

BCL11B interacts with AIM2 (IntAct/BioGRID) [PMID 25665578]; ARID4B (BioGRID) [PMID 24981860]; ARID5B (BioGRID) [PMID 33961781]; BCL11A (BioGRID) [PMID 24981860, 33961781]; BPTF (BioGRID) [PMID 24981860]; BRD1 (BioGRID) [PMID 31753913]; C17orf49 (BioGRID) [PMID 24981860]; CBFA2T3 (DIP) [PMID 19497860]; CBFB (BioGRID) [PMID 31253590]; CBX5 (BIND/BioGRID/HPRD) [PMID 12692243, 15849318]; CCNH (BioGRID) [PMID 33961781]; CCNJ (BioGRID) [PMID 33961781]; CDK2 (BioGRID) [PMID 33961781]; CDK2AP1 (BioGRID) [PMID 24981860, 33961781]; CDK7 (BioGRID) [PMID 33961781]; CHD3 (DIP/BioGRID) [PMID 19497860, 24981860, 28977666, 33961781]; CHD4 (DIP/BioGRID) [PMID 16091750, 19497860, 28977666, 32744500, 33961781]; CHD5 (BioGRID) [PMID 24981860, 33961781]; CIC (BioGRID) [PMID 29844126]; DCAF1 (BioGRID) [PMID 31511615]; DDB1 (BioGRID) [PMID 31511615]; DDX39A (BioGRID) [PMID 32393512]; DPP9 (BioGRID) [PMID 33961781]; ESR2 (BioGRID) [PMID 29509190]; FHIP1B (IntAct) [PMID 34882091].
BCL11B interacts with GATAD2A (BioGRID) [PMID 33961781]; GATAD2B (BioGRID) [PMID 33961781]; GRIN1 (BioGRID) [PMID 33961781]; HDAC1 (IntAct/DIP/BioGRID/HPRD) [PMID 16091750, 17245431, 19497860, 23752268, 33961781]; HDAC2 (IntAct/DIP/BioGRID/HPRD) [PMID 16091750, 17245431, 19497860, 23752268, 33961781]; HDAC3 (IntAct/BioGRID) [PMID 17245431]; HDAC6 (IntAct/BioGRID) [PMID 23752268]; HIC1 (BioGRID) [PMID 27725726]; IQGAP3 (BioGRID) [PMID 33961781]; KDM1A (DIP) [PMID 19497860]; KEAP1 (BioGRID) [PMID 33961781]; LDB1 (DIP) [PMID 19497860]; LIN37 (BioGRID) [PMID 24981860]; LIN9 (BioGRID) [PMID 24981860]; LYL1 (DIP) [PMID 19497860]; MAP3K20 (BioGRID) [PMID 33961781]; MBD2 (BioGRID) [PMID 24981860, 33961781]; MBD3 (BioGRID) [PMID 16091750, 33961781]; MTA1 (BioGRID) [PMID 16091750, 33961781]; MTA2 (BioGRID) [PMID 16091750, 33961781]; MTA3 (BioGRID) [PMID 24981860, 33961781]; MYBL2 (BioGRID) [PMID 24981860]; MYC (BIND) [PMID 12808131]; NEK4 (IntAct/BioGRID) [PMID 25798074]; NFATC1 (BioGRID) [PMID 27637333].
BCL11B interacts with NFATC2 (BioGRID) [PMID 27637333]; NOTCH1 (IntAct/BioGRID) [PMID 23022380]; NR2F1 (BioGRID/HPRD) [PMID 10744719, 15849318]; NR2F2 (HPRD) [PMID 10744719]; PHIP (BioGRID) [PMID 31753913]; PWWP2A (BioGRID) [PMID 24981860]; RB1 (DIP) [PMID 19497860]; RBBP4 (BioGRID) [PMID 16091750, 33961781]; RBBP7 (BioGRID) [PMID 16091750, 33961781]; RCOR1 (DIP) [PMID 19497860]; RUNX1 (DIP) [PMID 19497860]; SAP130 (BioGRID) [PMID 24981860]; SAP30 (BioGRID) [PMID 24981860]; SHPRH (BioGRID) [PMID 24981860]; SMARCA4 (BioGRID) [PMID 29374058]; SOX7 (IntAct) [PMID 35016035]; SP1 (BioGRID) [PMID 15849318]; SP100 (BioGRID) [PMID 31753913]; SSBP2 (DIP) [PMID 19497860]; SSBP3 (DIP) [PMID 19497860]; SUDS3 (BioGRID) [PMID 24981860]; SUV39H1 (IntAct/BioGRID/HPRD) [PMID 17245431]; TAF1 (BIND) [PMID 12808131]; TAL1 (IntAct/DIP) [PMID 19497860]; TCF12 (DIP) [PMID 19497860].
BCL11B interacts with TCF3 (DIP) [PMID 19497860]; TCF7 (BioGRID) [PMID 33961781]; TLE3 (BioGRID) [PMID 37689310]; TRIM28 (BioGRID) [PMID 33514850]; ZMYND8 (BioGRID) [PMID 31753913]; ZNF219 (BioGRID) [PMID 24981860]; ZNF296 (BioGRID) [PMID 33961781].